MP_IMPAIRED_SOMITE_DEVELOPMENT
Mus musculus, MSigDB 2026.2.Mm, Mammalian Phenotype Ontology

atypical process of somite formation with the result of fewer or none of these cell masses being formed

Exact source: MP:0009768

Members (97):
- Afdn (afadin, adherens junction formation factor)
- Akap17b (A kinase anchor protein 17B)
- Amn (amnionless)
- Arpc5 (actin related protein 2/3 complex, subunit 5)
- Bcor (BCL6 interacting corepressor)
- Brca1 (breast cancer 1, early onset)
- Cdh5 (cadherin 5)
- Chrd (chordin)
- Cripto (cripto, EGF-CFC family member)
- Cubn (cubilin)
- Cyfip1 (cytoplasmic FMR1 interacting protein 1)
- Dact1 (dishevelled-binding antagonist of beta-catenin 1)
- Daxx (Fas death domain-associated protein)
- Dctn1 (dynactin 1)
- Ddx11 (DEAD/H box helicase 11)
- Dhx30 (DExH-box helicase 30)
- Dll1 (delta like canonical Notch ligand 1)
- Dnmt1 (DNA methyltransferase 1)
- Ehmt1 (euchromatic histone methyltransferase 1)
- Elof1 (ELF1 homolog, elongation factor 1)
- Eng (endoglin)
- Ep300 (E1A binding protein p300)
- Epb41l5 (erythrocyte membrane protein band 4.1 like 5)
- Fgf8 (fibroblast growth factor 8)
- Fgfr1 (fibroblast growth factor receptor 1)
- Fn1 (fibronectin 1)
- Folr1 (folate receptor alpha)
- Gcsh (glycine cleavage system protein H (aminomethyl carrier))
- Gm42742
- Gt(ROSA)26Sor (gene trap ROSA 26, Philippe Soriano)
- Hand2 (heart and neural crest derivatives expressed 2)
- Hes7 (hes family bHLH transcription factor 7)
- Hif1a (hypoxia inducible factor 1, alpha subunit)
- Hira (histone cell cycle regulator)
- Hsd17b12 (hydroxysteroid (17-beta) dehydrogenase 12)
- Itga5 (integrin alpha 5 (fibronectin receptor alpha))
- Kat2a (K(lysine) acetyltransferase 2A)
- Lefty2 (left-right determination factor 2)
- Lrp6 (low density lipoprotein receptor-related protein 6)
- Map4k4 (mitogen-activated protein kinase kinase kinase kinase 4)
- Mdm4 (MDM4 regulator of p53)
- Mecom (MDS1 and EVI1 complex locus)
- Mef2c (myocyte enhancer factor 2C)
- Mesp1 (mesoderm posterior 1)
- Mesp2 (mesoderm posterior 2)
- Mgat1 (mannoside acetylglucosaminyltransferase 1)
- Mib1 (MIB E3 ubiquitin protein ligase 1)
- Msgn1 (mesogenin 1)
- Mthfd1 (methylenetetrahydrofolate dehydrogenase (NADP+ dependent), methenyltetrahydrofolate cyclohydrolase, formyltetrahydrofolate synthase)
- Ncstn (nicastrin)
- Nkx2-5 (NK2 homeobox 5)
- Nodal (nodal growth differentiation factor)
- Nr2f2 (nuclear receptor subfamily 2, group F, member 2)
- Nr6a1 (nuclear receptor subfamily 6, group A, member 1)
- Nrarp (Notch-regulated ankyrin repeat protein)
- Otx2 (orthodenticle homeobox 2)
- Pak2 (p21 (RAC1) activated kinase 2)
- Palb2 (partner and localizer of BRCA2)
- Paxip1 (PAX interacting (with transcription-activation domain) protein 1)
- Pdgfra (platelet derived growth factor receptor, alpha polypeptide)
- Pdpk1 (3-phosphoinositide dependent protein kinase 1)
- Plk4 (polo like kinase 4)
- Poglut1 (protein O-glucosyltransferase 1)
- Prkci (protein kinase C, iota)
- Psen1 (presenilin 1)
- Ptk2 (PTK2 protein tyrosine kinase 2)
- Ptpn11 (protein tyrosine phosphatase, non-receptor type 11)
- Qki (quaking, KH domain containing RNA binding)
- Rac1 (Rac family small GTPase 1)
- Rad17 (RAD17 checkpoint clamp loader component)
- Rad9b (RAD9 checkpoint clamp component B)
- Rasa1 (RAS p21 protein activator 1)
- Rbl2 (RB transcriptional corepressor like 2)
- Rbm3 (RNA binding motif (RNP1, RRM) protein 3)
- Rev3l (REV3 like, DNA directed polymerase zeta catalytic subunit)
- Ripply2 (ripply transcriptional repressor 2)
- Rnaseh2b (ribonuclease H2, subunit B)
- Ror2 (receptor tyrosine kinase-like orphan receptor 2)
- Rrn3 (RRN3 RNA polymerase I transcription factor homolog (yeast))
- Sass6 (SAS-6 centriolar assembly protein)
- Scx (scleraxis scleraxis bHLH transcription factor)
- Slc34a2 (solute carrier family 34 (sodium phosphate), member 2)
- Supt20 (SPT20 SAGA complex component)
- T (brachyury, T-box transcription factor T)
- Tal1 (T cell acute lymphocytic leukemia 1)
- Tbx6 (T-box 6)
- Tcf15 (transcription factor 15)
- Tcf7l1 (transcription factor 7 like 1 (T cell specific, HMG box))
- Tecr (trans-2,3-enoyl-CoA reductase)
- Tenm4 (teneurin transmembrane protein 4)
- Txnrd1 (thioredoxin reductase 1)
- Vcl (vinculin)
- Vps26a (VPS26 retromer complex component A)
- Vrtn (vertebrae development associated)
- Wasf2 (WASP family, member 2)
- Wdr35 (WD repeat domain 35)
- Wnt3a (WNT family member 3A)
